Organism: Bos taurus
Source: Gene Ontology annotations
Aspect: biological process
Evidence codes: IEA electronic annotation; ISS sequence or structural similarity

Genes annotated directly (4):
- TMEM98 (transmembrane protein 98): involved in, IEA; ISS
- LRRK2 (leucine rich repeat kinase 2): involved in, IEA
- SNX12 (sorting nexin 12): involved in, IEA
- GAS1 (growth arrest specific 1): involved in, IEA

Further genes annotated to more specific terms (5):
- SERPINF2 (serpin family F member 2)
- THBS1 (thrombospondin 1)
- SERPINE1 (serpin family E member 1)
- SERPINE2 (serpin family E member 2)
- GH1 (growth hormone 1)

GO term: negative regulation of protein processing
Any process that decreases the rate, frequency or extent of protein maturation by peptide bond cleavage.
Identifier: GO:0010955
Synonyms: negative regulation of protein maturation by peptide bond cleavage
Parent terms: is a negative regulation of proteolysis; is a regulation of protein processing; is a negative regulation of protein maturation
Regulates: negatively regulates protein processing
Child terms with annotated genes: negative regulation of plasminogen activation (5)
